Organism: Mus musculus
Source: miEAA, NPInter mature

microRNAs (2):
- mmu-miR-6240
- mmu-miR-92a-2-5p

microRNA set: Fasn
